# regulation of nucleocytoplasmic transport (GO:0046822)

Organism: Mus musculus
Source: miEAA, GO Annotations indirect mature

microRNAs (18):
- mmu-let-7c-5p
- mmu-miR-615-5p
- mmu-let-7e-5p
- mmu-miR-98-5p
- mmu-miR-876-5p
- mmu-let-7a-5p
- mmu-miR-3105-5p
- mmu-let-7f-5p
- mmu-miR-665-3p
- mmu-miR-3082-5p
- mmu-let-7d-5p
- mmu-miR-139-5p
- mmu-let-7i-5p
- mmu-let-7b-5p
- mmu-miR-5135
- mmu-miR-1961
- mmu-miR-671-5p
- mmu-let-7g-5p
